OTOG (Homo sapiens): relations recorded in curated interaction databases

OTOG interacts with EPHA1 (IntAct/BioGRID) [PMID 35384245]; PRNP (BioGRID) [PMID 36543142]; UBC (BioGRID) [PMID 23314748]; YWHAB (IntAct/BioGRID) [PMID 36931259]; YWHAE (IntAct/BioGRID) [PMID 36931259]; YWHAG (IntAct/BioGRID) [PMID 36931259]; YWHAH (IntAct/BioGRID) [PMID 36931259]; YWHAQ (IntAct/BioGRID) [PMID 36931259]; YWHAZ (IntAct/BioGRID) [PMID 36931259].